Organism: Homo sapiens
Source: GenCC gene-disease validity submissions

Genes (1):
- FLNA (filamin A): definitive (x-linked, G2P) PMID:12612583 PMID:15523633

Disease: frontometaphyseal dysplasia 1
Identifier: MONDO:0024550
